Relations of Homo sapiens ACTN1 in MSigDB transcription factor motif sets, through Pathway Commons

ACTN1 has its expression controlled by EGR4; ETS2; GATA2; GATA4; MAF; PAX8; REL; RELA; SP1; SREBF1; SRF; STAT4; STAT5A; STAT6; TFCP2; YY1.